# abdominal 7 segment border muscle cell

Organism: Drosophila melanogaster
Source: Alliance of Genome Resources curated wild-type expression

Any muscle cell (FBbt:00005074) that is part of some abdominal 7 segment border muscle (FBbt:00058743).

Genes expressed here (1):
- mtSSB (mitochondrial single stranded DNA-binding protein): (larval stage, immunohistochemistry) PMID:1460464

Identifier: FBbt:00000941
Synonyms: A7 SBM cell
Parent terms: is a A1-7 segment border muscle cell; is a abdominal 7 lateral transverse muscle cell; part of abdominal 7 segment border muscle
